RIM(WBbt:0005835)
Caenorhabditis elegans, WormEnrichr library Anatomic Associations WormBase 2018

Set type: genes associated with an anatomical structure

Genes (26):
- syg-2 (Nephrin;Synaptogenesis protein syg-2)
- frpr-18 (FMRFamide peptide receptor frpr-18)
- mod-1 (Serotonin-gated chloride channel mod-1)
- che-7 (Innexin)
- cam-1 (Tyrosine-protein kinase receptor cam-1)
- goa-1 (Guanine nucleotide-binding protein G(o) subunit alpha)
- nkat-1 (Aminotransferase class I/classII large domain-containing protein)
- hst-6 (Heparan-sulfate 6-O-sulfotransferase)
- pdf-2 (Pigment dispersing factor homolog pdf-2)
- tax-6 (Serine/threonine-protein phosphatase 2B catalytic subunit)
- hst-2 (Heparan sulfate 2-O-sulfotransferase hst-2)
- nmr-1 (LITAF domain-containing protein)
- eat-4 (Major facilitator superfamily (MFS) profile domain-containing protein;putative vesicular glutamate transporter eat-4)
- gcy-13 (Receptor-type guanylate cyclase gcy-13)
- ncr-1 (NPC intracellular cholesterol transporter 1 homolog 1)
- add-1 (Adducin-related protein 1;Class II aldolase/adducin N-terminal domain-containing protein)
- magi-1 (Guanylate kinase;Membrane-associated guanylate kinase, WW and PDZ domain-containing protein 2;PDZ domain-containing protein)
- tdc-1 (Tyrosine decarboxylase)
- rig-6 (Contactin rig-6)
- acr-15 (Acetylcholine receptor subunit alpha-type acr-15)
- glr-1 (Glutamate receptor 1)
- cex-1 (Calexcitin-1)
- efn-2 (Ephrin RBD domain-containing protein)
- flp-18 (SVPGVLRF-amide 3)
- syg-1 (Ig-like domain-containing protein;Synaptogenesis protein syg-1)
- lite-1 (High-energy light unresponsive protein 1)
